abnormal X-Y chromosome synapsis during male meiosis
Mus musculus, Mouse Genome Informatics, Mammalian Phenotype annotations of single-gene genotypes

an anomaly in the process in which the side by side pairing and physical juxtaposition of X and Y chromosomes is created at the metaphase plate, usually resulting in incorrect sex chromosome disjunction

Identifier: MP:0011751
Parent terms: is a abnormal male meiosis

Genes whose perturbation gives this phenotype (13):
- Hfm1 (helicase for meiosis 1): Hfm1<Gt(OST347241)Lex>/Hfm1<Gt(OST347241)Lex> PMID:23555294
- M1ap (meiosis 1 associated protein): M1ap<Gt(RRO290)Byg>/M1ap<Gt(RRO290)Byg> PMID:23269666
- Prr19 (proline rich 19): Prr19<em1Atot>/Prr19<em1Atot> PMID:32555348
- Terb1 (telomere repeat binding bouquet formation protein 1): Terb1<tm1a(KOMP)Mbp>/Terb1<tm1a(KOMP)Mbp> PMID:24413433
- 4930447C04Rik (RIKEN cDNA 4930447C04 gene): 4930447C04Rik<em1Amp>/4930447C04Rik<em1Amp> PMID:27796301
- Brip1 (BRCA1 interacting protein C-terminal helicase 1): Brip1<Gt(RRI409)Byg>/Brip1<Gt(RRI409)Byg> PMID:26490168
- Rad51ap2 (RAD51 associated protein 2): Rad51ap2<em1Qsh>/Rad51ap2<em1Qsh> PMID:35020426; Rad51ap2<em2Qsh>/Rad51ap2<em2Qsh> PMID:35020426
- Zfp541 (zinc finger protein 541): Zfp541<em1Fcw>/Zfp541<em1Fcw> PMID:35341968
- Brme1 (break repair meiotic recombinase recruitment factor 1): Brme1<em1Hirok>/Brme1<em1Hirok> PMID:32345962
- Ankrd31 (ankyrin repeat domain 31): Ankrd31<em1Atot>/Ankrd31<em1Atot> PMID:31000436; Ankrd31<em1Sky>/Ankrd31<em1Sky> PMID:31003867
- Mir202 (microRNA 202): Mir202<em1Hncs>/Mir202<em1Hncs> PMID:35712867
- Spo11 (SPO11 initiator of meiotic double stranded breaks): Spo11<tm1Bdm>/Spo11<tm1Bdm> PMID:23754961; Spo11<tm1.1Gvpc>/Spo11<tm3Rdco> PMID:23870400
- Tmprss12 (transmembrane (C-terminal) protease, serine 12): Tmprss12<em1Huizh>/Tmprss12<em1Huizh> PMID:35547804
